Organism: Homo sapiens
Source: miEAA, miRTarBase mature

microRNAs (1):
hsa-let-7e-5p

microRNA set: C19orf48
